microRNA set: RUFY2
Species: Homo sapiens
Database: miEAA, NPInter mature

microRNAs (91):
hsa-miR-30a-3p, hsa-miR-302a-3p, hsa-miR-106b-3p, hsa-miR-6088, hsa-miR-653-5p, hsa-miR-28-3p, hsa-miR-506-3p, hsa-miR-214-5p, hsa-miR-200b-5p, hsa-miR-17-3p, hsa-miR-92b-3p, hsa-miR-509-3p, hsa-miR-93-3p, hsa-miR-486-3p, hsa-miR-371a-3p, hsa-miR-127-3p, hsa-miR-573, hsa-miR-299-3p, hsa-miR-20a-3p, hsa-miR-450b-3p, hsa-miR-30d-3p, hsa-miR-370-3p, hsa-miR-877-3p, hsa-miR-200c-3p, hsa-miR-23b-3p,
hsa-miR-1267, hsa-miR-590-3p, hsa-miR-665, hsa-miR-4284, hsa-miR-526b-3p, hsa-miR-335-3p, hsa-miR-767-3p, hsa-miR-425-5p, hsa-miR-4770, hsa-miR-4306, hsa-miR-31-5p, hsa-miR-223-3p, hsa-miR-30e-3p, hsa-miR-485-3p, hsa-miR-23a-3p, hsa-miR-155-3p, hsa-miR-185-3p, hsa-miR-130b-3p, hsa-miR-183-3p, hsa-miR-561-3p, hsa-miR-1205, hsa-miR-708-3p, hsa-miR-519a-3p, hsa-miR-143-3p, hsa-miR-4269,
hsa-miR-410-3p, hsa-miR-3163, hsa-miR-106a-3p, hsa-miR-509-3-5p, hsa-miR-367-3p, hsa-miR-146a-3p, hsa-miR-186-3p, hsa-miR-363-5p, hsa-miR-3143, hsa-miR-330-3p, hsa-miR-519b-3p, hsa-miR-320b, hsa-miR-30b-3p, hsa-miR-326, hsa-miR-190a-5p, hsa-miR-379-3p, hsa-miR-593-3p, hsa-miR-23c, hsa-miR-548t-5p, hsa-miR-1323, hsa-miR-328-3p, hsa-miR-494-3p, hsa-miR-20b-3p, hsa-miR-339-5p, hsa-miR-429,
hsa-miR-145-3p, hsa-miR-196b-3p, hsa-miR-6884-5p, hsa-miR-136-3p, hsa-miR-135b-5p, hsa-miR-92a-1-5p, hsa-miR-3139, hsa-miR-4644, hsa-miR-130a-3p, hsa-miR-519d-3p, hsa-miR-519c-3p, hsa-miR-30c-1-3p, hsa-miR-382-5p, hsa-miR-25-3p, hsa-miR-548n, hsa-miR-146b-3p
